# SREBF1 (sterol regulatory element binding transcription factor 1)

Organism: Homo sapiens
Source: RegNetwork

Targets (988):
RIC1, IGFN1, BDNF, PCDHGB4, GRXCR2, PABPC1L2A, SMPD1, SPATA25, SETD5, MAMSTR, MTRNR2L1, DHCR24, TRIM67, PLPBP, ERAS, MIR4733, H2AC6, VPS37B, ATP2B1-AS1, MIR20B, TUBB2B, CRHR2, ACTG1P20, HOOK2, RAB5B,
GRPEL2, TMEM185B, SLC37A3, PRKCD, STMN1, LNPK, LUC7L2, HES6, TRAIP, ZBTB4, SEMA4G, PGD, PRXL2A, RGL1, MMP23A, RFFL, MKLN1, ADPGK-AS1, RCHY1, SLC35A4, KCNK6, TTC23L, MRPL42P5, SYPL2, GGT7,
ZNF292, VPS33A, FBXL2, LINC01465, GALNS, NOP9, SYNE4, RPL28, ZNF219, TRAPPC6B, PIP4P1, EBNA1BP2, CYSTM1, TOB1, UBE2Q1, CXCR5, FAXC, TRIM34, RGMA, UBAP2L, TEX12, MIR18B, TBC1D16, SUSD2, PRMT5,
ZNF507, ZNF805, FKBP5, APOA2, YIF1A, ZNF584, BOLA3-DT, LRPPRC, TSC1, KANSL1, KRTAP2-4, SNAP91, RANBP1, FGF12, RPS9, ADAMTSL2, GGA2, MIR4744, MMAB, HK2, NBPF1, OR11L1, TOM1, CASP9, FAM78A,
ARHGAP44, KTN1-AS1, TEX10, CMSS1, DAZAP2, LONP1, RNF222, IFITM3, CD164, NR0B1, GET4, CUL5, LINC00910, JUP, PCK1, GPNMB, ARC, TADA1, CCND1, U2AF1L4, PLA2G3, TMEM91, GNB2, UST-AS1, FLVCR2,
UBE2I, DLG4, MIR3186, TMEM132A, YTHDF3, HTR1D, PELP1, LEF1-AS1, LATS2, POLR3C, ILF3-DT, RPS6KA4, IRS4, WHR1, BCL2L1, ACBD6, BLNK, ACSL3, LAMP1, PDXP, SREBF2, MIR4723, NAXE, MIR24-1, MIR3928,
PPM1A, APOB, IGSF1, OGFRP1, TRUB2, OR2AT4, ATF4, MIR26A1, ACOT1, VPS35L, IRS2, ACLY, TBKBP1, SPRED3, PTCH1, EIF3A, SNRPA, KRT78, CREBBP, SNORD12B, PKD1P1, PNN, LARGE2, HMGCR, HSDL1,
IPO4, DNAJC8, MVD, ABR, COXFA4L2, DESI1, SNORD42B, MTHFR, MIR4653, SPMIP1, DEPDC1, CBARP, AQP11, TRMO, MSMO1, MAFG, TMEM222, EMC9, PADI3, CHRD, NGDN, DHX32, TMEM238L, UCN2, POU6F2,
AP4S1, SP1, HOXA-AS3, SERPINE1, DBI, NOL4L, SPATA12, PCDH8, ZNF497, EIF5A2, PVALB, PDE4DIP, SLC23A3, TAGLN2, ZBTB40, NTN4, MIR4498, LINC00940, PTMA, CCDC87, ZFAS1, SCFD1, PABPN1, PPARG, HOMEZ,
LIN52, RPS3A, NRGN, FADS1, LRP3, DHRS1, MBD5, WDR81, MMP23B, C1S, CSDC2, CHTF18, ACACA, LOC100506801, HOXB4, KCNAB3, C19orf53, DCAF11, PPP1R7, STAT6, TMEM97, PA2G4, SLITRK2, OR5AP2, INPP5E,
ILF3, EFCAB10, TOP3A, TRPM7, PKLR, FBRS, ZNF438, TUBB3, ATP6V1H, BACC1, EXOSC6, SYCE3, DUSP3, CCL20, FADS2, ASPSCR1, ACTN3, C2orf76, WNT10A, ICAM4, CD226, IDI1, JPH4, CIC, GLYR1,
PPP1R3B, STUB1, MAP3K20, SMARCD3, CHD2, CACNB1, SMC3, CEP162, SYBU, RPL36AL, FFAR2, MFSD1, GET3, MIR92B, CGGBP1, PPP1R10, LMX1A, LYPLA2, DHX35, NOTCH4, ANKRD30BL, GPRC5C, SYNGR1, NKX2-5, SPTBN4,
FDFT1, SCD5, SLC71A1, HMOX1, KHDC4, HSPD1, SGK2, SALL2, PRKG1, DENND6A, KRTAP2-3, GRK5, ACE, LDLR, PPP1R14D, HTR4, DHRS2, PIP4K2C, AATF, MIR4722, HSPBAP1, HOXA7, DPYSL2, CAHM, ITPRIPL1,
CFAP99, ZNF512, FAM13B, MIR19B2, CLEC14A, SNORD73A, CDKL3, MIR4444-1, NR0B2, GMFB, HOXB-AS3, ONECUT2, HES5, TMEM265, WDR24, C8orf44-SGK3, WASHC2A, FAT3, KCNK2, UBAC1, CCDC92, TBC1D5, ASB10, SNORD17, C1orf159,
ZSWIM2, MIP, GDF9, CLCN7, GRWD1, PANK3, ABCB8, ROCK1P1, SAPCD1, LRP1, PIKFYVE, WASL, MIR106A, RSPH14, NADK, LASP1NB, DGKH, RPL23A, KIFC2, EPC1, NTRK3, MIR125B1, BAGE2, HSD17B12, OAZ3,
VEPH1, ZMIZ1, CAMKV, SOD3, MIR592, FXYD7, CYB5B, RHNO1, NANP, ANLN, GLA, STK16, ITGB8, FBXL15, DMPK, NECTIN1, MIR642B, RAP2C, C4B_2, ZFYVE26, C4B, DUSP1, RHCG, MCIDAS, WAC-AS1,
SNX5, PIM2, FEN1, OLFM3, BPTF, AAMDC, KRTAP2-2, TMEM115, ID2, BAGE, USF2, PCDHGA8, TRPT1, TMX2-CTNND1, SRP54, LRRC55, JOSD1, REV3L, WDR19, TMX2, ABCA8, ADCY5, SF3A3, LSR, CDH26,
SOCS2, TIMELESS, MIR4315-1, LRRC24, FOXP2, INTU, TTLL9, WFIKKN2, HELT, SNX2, ABHD4, ATP6V1A, PTBP1, ZNF587, GTF2H1, SLMAP, CLCN6, SCD, ZNF595, SLC25A3, PPM1H, PANK4, SMC4, LIAS, SLC12A6,
PCDHGA9, GIT2, INTS6, NPC1L1, TMEM14C, FOXP3, ATF2, MYF6, SAXO2, SYT14, LZTS2, VGLL4, TUBA8, RILP, DYRK1B, LMO1, PHYHIP, HOXA10-HOXA9, NHERF1, MIR92A2, GAREM2, MVK, VMA12, ALOX12-AS1, RNASEK,
MAPK1, CETP, THTPA, FDPS, ESR1, VAMP2, ADCY10, SUMO1, OBI1, TDG, GCK, FBXO33, MIR608, ADIPOR2, PRDM10-DT, WDR74, MIR939, SDF2, MIR363, ABHD14B, PLD5, SELENOH, H3C4, SUB1, PGP,
CINP, PDX1, PSMC3IP, WBP2, RNF181, ZNF385A, SUPT16H, CHRNB2, IFT20, APOBR, FARSA, PCSK9, ATG2B, NEURL2, SNRPG, HARS2, PHOX2B, TCEAL6, ATP6V1F, TSPAN3, RNF103-CHMP3, NHLRC1, HOXB3, NINJ1, VAMP4,
STX5, HNRNPM, SC5D, BAGE5, NKIRAS1, ACACB, SLC35A5, MIR933, SLC35F6, HOXB9, ERICH5, AMD1, DZIP1, NFKBIA, HOXA11, GMPR2, SNAP29, PRKAR2B, RNF227, CAV1, NALF2, PAQR6, RHEBL1, DVL2, MRPS2,
PRELID1, RORC, LTAP1, SAE1, KIF26B, ZNFX1, FANK1, RO60, CS, GNL1, FGF1, ORC3, DNAAF19, HSD17B2, JUN, UBE2B, PODNL1, MIR1231, DNAJC7, MIR16-2, C4orf46, MIR4726, GNAI3, PIGC, HNRNPA3,
MIR3622B, MIR1260B, PIGP, NLRP12, DAP3, PLA2G15, HOXC5, ZNF580, SLCO4C1, MYO9A, NR2E1, BLOC1S1-RDH5, KBTBD13, MCM3AP-AS1, STARD4, C8orf44, TP53INP1, SNORD12, MAP3K14-AS1, NOC4L, PAX7, ASIC4, PRDM12, FOXN2, LZTFL1,
YAF2, RNF146, GSG1L, RAI14, RIPOR3, HOXC13, FOXD3, GPS2, EREG, PDP2, C14orf180, RNF214, LOC730183, PLA2G6, MIR4688, KRT81, CCNYL1, FAS, DRC3, TLCD1, TIMM10B, LSS, MIR4315-2, PCDH11X, ARX,
RIT1, TCEAL3, FIBCD1, CD7, CLASP2, NDUFB3, TBCC, FBXO31, YAP1, RAP1GAP2, VPS26C, LRFN4, ATP5IF1, GSX2, PMF1, RAPGEF4-AS1, HK3, PCDH11Y, TRIP12, SLC31A2, FAM168B, CCAR1, LMNA, SLC1A5, AJUBA,
APOBEC2, ICAM5, ZCWPW1, TPP1, EIF4B, ZIC4, TMEM116, CCDC154, OLMALINC, HIF1A, TUG1, AFF4, VPS16, IGF1R, HNRNPUL2, DAD1, AQP5, MIR615, BNIP3L, MGC16025, SHPK, MIR3917, KLF15, LHX2, FOXI1,
ZNF718, STARD13, EGLN2, CXorf58, SPI1, GTPBP2, FNDC3A, BACH1, SPATA18, RALGAPA1, PCM1, DOHH, SLC38A5, NAPA, KDM6A, SLC36A1, MIR4440, RBCK1, CHMP2B, STXBP1, ESRP2, MAP1LC3B, PHF12, LRRC37A3, SNX30,
MIR3677, RHPN1-AS1, HOXA10, THRSP, MAP2K4P1, BCL6B, SLC25A36, MICA, PHF20L1, C18orf21, CALCOCO1, MYBPC2, CRISPLD1, AMDHD2, HK1, ADAMTS15, SOX18, SERF2-C15ORF63, FOXK2, RABEP1, ZNF668, OTOP2, GUCY2D, SH3GL2, MIR3652,
PKN1, ELOVL5, CRLF1, RIMOC1, CYP51A1, ZNF460, IL11, TMEM237, SLC38A12, ZNF581, DUSP23, AR, GAA, RNASEK-C17orf49, C14orf119, NACC1, ARFGEF2, SLC4A4, GPR107, CC2D1B, NAT9, REV1, SASH3, ORC4, YY1,
RBM39, B4GALT2, HOXD9, LETM2, HMGCS1, IGF2BP3, APOC2, COMMD9, TRIM3, RDH5, PPIA, MEGF9, SSNA1, PDK4, SNORD119, DAB2IP, KRTAP4-8, PTPRCAP, TMEM132E-DT, GNAT3, PTPN6, MID1IP1, ALKBH6, ROBO1, LINGO1,
CIPC, ACAT2, MRPL27, ZSWIM1, MAPK3, TSR3, KDM4C, CTSA, BAGE3, LDB1, AP1S2, LOC606724, RCOR2, UBASH3A, UTP18, RTF1, LPIN1, SLC44A2, HOXA10-AS, DHCR7, HMGN1, TKFC, LOC256880, MRPS15, AP2A1,
NECAB3, TAF6L, TNXB, LIPJ, TWIST2, TBK1, PARP3, DOCK1, ZNF496, ASXL2, ESR2, HCAR1, FOXJ1, ZNF503-AS2, FASN, MIR15B, HECTD3, TRIM8, GMPPB, EXOC4, NCKAP1, ZNF775, FABP6, DCK, LOXL1,
CEP57, SQLE, ZFHX4, SERF2, PCDHGB5, MRO, EFR3A, SREBF1, ALG1, FAM217B, AKAP1, KCNE4, OSGEP, OR9I1, PLPP6, MIR548AA1, EPG5, SEZ6, HOXC9, GATB, PLCG1, PDCD6IP, OTUD3, CIART, IRF9,
KAT5, HEXIM2, RSPRY1, SNORD12C, CNOT6L, MIR324, NSMCE2, PIGT, RND3, JUND, CECR2, KANSL2, RHOJ, TIPARP, SYNGAP1, TRAPPC1, KRTCAP2, CUTA, MIR4307, GATA6, AMMECR1L, PRKCZ, SCAMP3, SNAI3-AS1, MIR659,
C4A, GAPDH, CHN1, SHANK1, SNORD15B, AMTN, POMGNT1, TNFSF15, RPA3, GCC1, LAMTOR1, RECQL5, ATXN3, BAGE4, KIF1C, TMEM135, HSP90B1, FRG1BP, TAAR5, STRN3, HNRNPC, SLC35G6, TXNL4B, VPS35, RPS28,
CYP19A1, ZC3H12A, ZFYVE9, MST1P2, STAU2-AS1, MIR4717, SHMT2, HES1, WDR13, OR2W3, H2BC7, SPPL3, MGME1, PPCS, NOL4, CEBPB, B3GNT9, RAI2, COPZ1, MRPL23-AS1, RHOG, PCED1A, C17orf107, HAL, PLEKHG5,
NEU1, ACIN1, STX6, PTPN1, ATXN1, ANKH, C17orf58, OSBPL8, ACSS2, HS1BP3, BLOC1S1, H2BC4, SHC4, DLX2, IGFLR1, AARS1, VPS26A, KLHL28, MIR3175, POU4F1, TF, B9D1, APOA5, MC3R, KANSL1-AS1,
ZPBP, KLHL24, MIR4667, PDGFB, PRKCI, MLX, ATP6V0B, PLD3, DLG2, PIAS2, UBN1, MIR940, PABPC1L, WIZ, GIGYF2, THUMPD2, TUBG1, TMEM108, CEBPA, MIR4793, ASH1L-AS1, PABPC1L2B, ID3, HERC2P9, HNRNPUL2-BSCL2,
RTN4, CSTF2T, NCOA6, CD2AP, GRM2, HOXC11, PSMA6, FAXDC2, FSHR, H2AC7, SEMA7A, ATP6V0D1, ATP6V0C
